# childhood-onset dystonia with optic atrophy and basal ganglia abnormalities

Organism: Saccharomyces cerevisiae S288C
Source: Alliance of Genome Resources disease annotations
Evidence codes: IEA electronic annotation

A dystonia that is characterized by characterized by onset of involuntary movements in the first decade of life and that has material basis in homozygous or compound heterozygous mutation in the MECR gene on chromosome 1p35. Optic atrophy develops around the same time or slightly later.

Associated genes (1):
- ETR1 (enoyl-): implicated via orthology, IEA based on MECR (Hsa), Mecr (Dme)

Identifier: DOID:0081419
Synonyms: DYSTONIA 29, CHILDHOOD-ONSET; DYT29; DYTOABG; MECR-related neurologic disorder; MEPAN syndrome; mitochondrial enoyl CoA reductase protein-associated neurodegeneration
Parent terms: is a autosomal recessive disease; is a dystonia; is a optic atrophy; is a basal ganglia disease
